# protein/peptide modification: increased rate (phleomycin D1)

Organism: Saccharomyces cerevisiae S288C
Source: Saccharomyces Genome Database phenotype annotations

Genes whose perturbation gives this phenotype (1):
- YEH2 (sterol esterase): null, classical genetics, Rad53p becomes phosphorylated more rapidly in response to zeocin induced double-stranded DNA breaks PMID:37303233

Parent terms: is a protein/peptide modification: increased rate
